URIDINE
Homo sapiens, Probes & Drugs

Targets (7):
- FFP: biochemical pActivity 4.05
- PTPN11 (protein tyrosine phosphatase non-receptor type 11): biochemical pActivity 4.9
- SLC28A1 (solute carrier family 28 member 1): biochemical pActivity 5.26
- SLC28A2 (solute carrier family 28 member 2): biochemical pActivity 4.5
- SLC28A3 (solute carrier family 28 member 3): biochemical pActivity 5.37
- SLC29A1 (solute carrier family 29 member 1 (Augustine blood group)): biochemical pActivity 4.28
- TYMP (thymidine phosphorylase): inhibitor
